Organism: Homo sapiens
Source: GenCC gene-disease validity submissions

Genes (1):
- RBM8A (RNA binding motif protein 8A): strong (autosomal recessive, Ambry Genetics); definitive (autosomal recessive, ClinGen) PMID:10688818 PMID:11696323; strong (autosomal recessive, Labcorp Genetics (formerly Invitae)) PMID:17236129 PMID:22366785; definitive (autosomal recessive, Laboratory for Molecular Medicine); 3 more

Disease: thrombocytopenia-absent radius syndrome
Identifier: MONDO:0010121
